Organism: Homo sapiens
Source: Orphanet rare diseases and associated genes

Associated genes (1):
- MTPAP (mitochondrial poly(A) polymerase): disease-causing germline mutation(s), PMID:20970105

Disease: Autosomal recessive spastic ataxia-optic atrophy-dysarthria syndrome
A rare, genetic, autosomal recessive spastic ataxia disease characterized by onset in early childhood of spastic paraparesis, cerebellar ataxia, dysarthria and optic atrophy.
Identifier: ORPHA:254343
Parent terms: is a Mitochondrial disorder due to a defect in mitochondrial protein synthesis; is a Neurometabolic disease; is a Autosomal recessive spastic ataxia
